Organism: Homo sapiens
Source: Enrichr library ARCHS4 TFs Coexp
Set type: genes whose expression correlates most with the named gene across public RNA-seq samples
Resource: http://amp.pharm.mssm.edu/archs4

Genes (299):
ABI2, AC069154.4, AC073657.1, AGPAT4, AMPH, APBA2, APBB1, APC2, APLP1, ARHGDIG, ARK2C, ASTN1, ATP1A3, ATP1B2, ATP6V0E2, ATP6V1G2, B3GAT1, B4GAT1, BBS1, BEND5, BEX4, BLCAP, BNIP3P1, BOC, BRSK2,
BSN, BTBD17, C14orf132, C6orf118, CACNA1G, CACNG7, CADM3, CADM4, CAMK2B, CAMKK2, CBLN1, CBLN3, CCNI, CD200, CDH2, CDON, CELF3, CELF5, CEND1, CLIP3, CLSTN3, CNIH2, CNTFR, COL26A1, COL4A6,
CPLX2, CRB2, CRMP1, CRTC1, CTD-2218G20.1, CTNND2, CTXN1, DALRD3, DCC, DDAH2, DENND1A, DENND6B, DIO3, DIRAS1, DIRAS2, DKKL1, DLG4, DLK1, DMRTA1, DNAAF4, DNAL4, DNER, DNM1, DPYSL4, DPYSL5,
DTX3, DYNLT2B, EFS, ELAVL3, EMX2, ENHO, ENO2, ETV1, FAIM2, FAM131B, FAM171A2, FAM219A, FEZ1, FEZF1, FOXG1, FSD1, FSTL5, FZD3, GABRA6, GABRD, GALNT16, GALNT9, GDI1, GDPD1, GNAZ,
GPC2, GPM6A, GPR162, GRIN2C, GRM4, GSTA4, GTF2IP1, H3P6, HECW1, HES4, HMGN1P4, HNRNPA1P40, HPCAL4, HSD11B1L, IGFBP2, IGSF21, IL17RD, INA, IQSEC3, ISLR2, JPH4, KCNC1, KCNJ9, KCNQ2, KIAA0513,
KIF1A, KIF3C, KIF5C, KLC1, KLHDC8B, KNDC1, LEMD1, LHX2, LINGO1, LINGO2, LMTK3, LRRC27, LRRC4B, LY6H, MAGED4, MAGED4B, MAP6, MAPK8IP2, MAPRE3, MAPT, MATCAP1, MCF2L, MDGA1, MDK, MEGF8,
MFAP2, MGAT3, MPND, MPP3, MTND3P25, MYO16, NACAD, NAT14, NDFIP1, NDN, NDRG4, NELL2, NGRN, NICOL1, NIPSNAP1, NISCH, NLGN2, NLGN3, NOVA1, NREP, NRXN2, NXPH3, NYAP1, OPCML, OTX2,
PACSIN1, PALM, PCDHB2, PCGF2, PDCD7, PDZD4, PGAP4, PGK1, PGM5P2, PHYHIP, PIP4K2B, PNMA1, PNMA8A, PNMA8B, PODXL2, POU3F3, PPFIA4, PPP1R17, PPP2R5B, PRDM16, PRKCG, PRR35, PRR36, PRRT1, PRRT2,
PSD3, RAB3A, RAB6B, RBFOX3, RCN2, REEP2, RELN, RFX3, RIC3, RIMS3, RNF175, RORB, RP1-52D1.1, RP11-195C7.2, RP11-296O14.1, RP11-321C24.4, RP11-325O24.5, RP11-366M4.2, RP11-377K22.2, RP11-83J16.3, RP5-1052M9.1, RP5-1187M17.10, RP5-878I13.1, RPL13, RPL17P25,
RPS15AP38, RSPO1, RTL8C, RTN1, RTN4R, RUNDC3A, SAMD14, SCAMP5, SCN2B, SEPTIN4, SERP2, SEZ6L2, SIX3, SLC12A5, SLC22A17, SLC2A1, SLC8A2, SLIT2, SNCB, SORCS2, SOX1, SP8, SPRY1, SPTBN4, SRCIN1,
SRGAP3, SRP14, SSBP3, ST8SIA2, STMN3, STMN4, STX1B, STXBP1, SULT4A1, SV2A, SYN1, SYNGR1, SYT11, SYT9, TAFA5, TCAF1, TLE4, TMEM145, TMEM151B, TMEM178A, TMEM35A, TMEM59L, TMSB15A, TPPP, TRH,
TRO, TRPM3, TSPYL4, TTC3, TTYH1, TUBA1A, TUBB2B, TUBB3, TUBB4A, UBE2E3, UCHL1, USP11, VAT1L, VAX1, VPS37D, WASF1, WFIKKN1, WSB1, ZCCHC12, ZFR2, ZIC3, ZIC5, ZNF423, ZNF521

Gene set: ZIC4 human tf ARCHS4 coexpression
